Disease: Pelizaeus-Merzbacher disease in female carriers
Species: Homo sapiens
Database: Orphanet rare diseases and associated genes
Description: Pelizaeus-Merzbacher disease (PMD) in female carriers is the presentation of PMD in some women carrying mutations in the PLP1 gene (Xq22).
Identifier: ORPHA:280229
Parent terms: is a Pelizaeus-Merzbacher disease

Associated genes (1):
- PLP1 (proteolipid protein 1): disease-causing germline mutation(s), PMID:20301361
